Disease: oculopharyngodistal myopathy 1
Species: Danio rerio
Database: Alliance of Genome Resources disease annotations
Description: An oculopharyngodistal myopathy that is characterized by adult-onset ptosis, external ophthalmoplegia, facial muscle weakness, distal limb muscle weakness and atrophy, and pharyngeal involvement, resulting in dysphagia and dysarthria, and that has material basis in heterozygous trinucleotide repeat expansion (CGG) in the 5-prime untranslated region of the LRP12 gene on chromosome 8q22.
Identifier: DOID:0081297
Synonyms: OPDM1
Parent terms: is a autosomal dominant disease; is a oculopharyngodistal myopathy
Evidence codes: IEA electronic annotation

Associated genes (1):
- lrp12 (low density lipoprotein receptor-related protein 12): implicated via orthology, IEA based on LRP12 (Hsa)
